Organism: Homo sapiens
Source: miEAA, miRPathDB GO Biological process mature

microRNAs (14):
- hsa-miR-143-3p
- hsa-miR-145-5p
- hsa-miR-146a-5p
- hsa-miR-181a-5p
- hsa-miR-196b-5p
- hsa-miR-200a-3p
- hsa-miR-200b-3p
- hsa-miR-29a-3p
- hsa-miR-29b-3p
- hsa-miR-29c-3p
- hsa-miR-451a
- hsa-miR-624-3p
- hsa-miR-9-5p
- hsa-miR-943

microRNA set: endoderm formation
